Organism: Homo sapiens
Source: miEAA, miRWalk GO mature

microRNAs (53):
hsa-miR-34a-5p, hsa-miR-1-3p, hsa-miR-23a-3p, hsa-miR-877-3p, hsa-miR-335-5p, hsa-miR-186-5p, hsa-miR-16-5p, hsa-miR-328-3p, hsa-miR-183-5p, hsa-miR-215-5p, hsa-miR-133a-3p, hsa-miR-26a-5p, hsa-miR-24-3p, hsa-miR-221-3p, hsa-let-7d-5p, hsa-miR-423-5p, hsa-miR-324-5p, hsa-miR-92a-3p, hsa-miR-25-3p, hsa-miR-18a-5p, hsa-miR-744-5p, hsa-miR-30a-5p, hsa-miR-200c-3p, hsa-miR-27a-3p, hsa-miR-181b-5p,
hsa-miR-23b-3p, hsa-miR-1180-3p, hsa-miR-10a-3p, hsa-miR-200a-3p, hsa-miR-99b-3p, hsa-miR-192-5p, hsa-miR-26b-5p, hsa-miR-125a-3p, hsa-miR-503-5p, hsa-miR-633, hsa-miR-21-5p, hsa-miR-193b-3p, hsa-miR-196a-5p, hsa-miR-222-3p, hsa-miR-320a-3p, hsa-miR-126-3p, hsa-miR-155-5p, hsa-let-7b-5p, hsa-miR-18a-3p, hsa-miR-361-5p, hsa-let-7a-5p, hsa-miR-142-3p, hsa-miR-130b-3p, hsa-miR-149-5p, hsa-miR-615-3p,
hsa-miR-124-3p, hsa-miR-122-5p, hsa-miR-204-5p

microRNA set: GO0005902 microvillus
